Serous Cell Of Epithelium Of Lobular bronchiole - Respiratory System
Homo sapiens, Enrichr library HuBMAP ASCTplusB augmented 2022

Set type: marker genes of a cell type
Resource: https://hubmapconsortium.github.io/ccf-asct-reporter/

Genes (103):
- PGC (progastricsin)
- CCL19 (C-C motif chemokine ligand 19)
- PEBP4 (phosphatidylethanolamine binding protein 4)
- FMO2 (flavin containing dimethylaniline monoxygenase 2)
- IGHD (immunoglobulin heavy constant delta)
- GJA4 (gap junction protein alpha 4)
- AQP1 (aquaporin 1 (Colton blood group))
- CCL21 (C-C motif chemokine ligand 21)
- LYVE1 (lymphatic vessel endothelial hyaluronan receptor 1)
- DMBT1 (deleted in malignant brain tumors 1)
- AMY1C (amylase alpha 1C)
- CLEC10A (C-type lectin domain containing 10A)
- MPEG1 (macrophage expressed 1)
- APLNR (apelin receptor)
- SPARCL1 (SPARC like 1)
- CPA3 (carboxypeptidase A3)
- LTF (lactotransferrin)
- LYZ (lysozyme)
- CXCL17 (C-X-C motif chemokine ligand 17)
- C1QC (complement C1q C chain)
- FOLR2 (folate receptor beta)
- EGFL6 (EGF like domain multiple 6)
- SFTA2 (surfactant associated 2)
- CD34 (CD34 molecule)
- RAMP3 (receptor activity modifying protein 3)
- CD93 (CD93 molecule)
- WDFY4 (WDFY family member 4)
- PRR4 (proline rich 4)
- CTSE (cathepsin E)
- ACKR1 (atypical chemokine receptor 1 (Duffy blood group))
- SMOC2 (SPARC related modular calcium binding 2)
- SFTPB (surfactant protein B)
- SIGLEC1 (sialic acid binding Ig like lectin 1)
- TPSB2 (tryptase beta 2)
- FAM3D (FAM3 metabolism regulating signaling molecule D)
- IGHA2 (immunoglobulin heavy constant alpha 2 (A2m marker))
- SCGB1A1 (secretoglobin family 1A member 1)
- PIGR (polymeric immunoglobulin receptor)
- STAB1 (stabilin 1)
- STEAP4 (STEAP4 metalloreductase)
- HLA-DRB1 (major histocompatibility complex, class II, DR beta 1)
- ALPL (alkaline phosphatase, biomineralization associated)
- SCGB3A1 (secretoglobin family 3A member 1)
- SFTPA2 (surfactant protein A2)
- IGLC3 (immunoglobulin lambda constant 3 (Kern-Oz+ marker))
- IGHA1 (immunoglobulin heavy constant alpha 1)
- LPO (lactoperoxidase)
- ADGRF5 (adhesion G protein-coupled receptor F5)
- SFTPD (surfactant protein D)
- DUOXA1 (dual oxidase maturation factor 1)
- CSF3R (colony stimulating factor 3 receptor)
- IGHG3 (immunoglobulin heavy constant gamma 3 (G3m marker))
- FOLR1 (folate receptor alpha)
- CCL14 (C-C motif chemokine ligand 14)
- ALOX15B (arachidonate 15-lipoxygenase type B)
- PLVAP (plasmalemma vesicle associated protein)
- CYP2B7P (cytochrome P450 family 2 subfamily B member 7, pseudogene)
- IGHG2 (immunoglobulin heavy constant gamma 2 (G2m marker))
- CD86 (CD86 molecule)
- VWF (von Willebrand factor)
- VSIG2 (V-set and immunoglobulin domain containing 2)
- IGLV6-57 (immunoglobulin lambda variable 6-57)
- SCNN1B (sodium channel epithelial 1 subunit beta)
- IGKV4-1 (immunoglobulin kappa variable 4-1)
- C16orf89 (chromosome 16 open reading frame 89)
- IGLV3-1 (immunoglobulin lambda variable 3-1)
- CYP4X1 (cytochrome P450 family 4 subfamily X member 1)
- MS4A15 (membrane spanning 4-domains A15)
- LILRB2 (leukocyte immunoglobulin like receptor B2)
- SFTPC (surfactant protein C)
- IGHM (immunoglobulin heavy constant mu)
- IGHV3-7 (immunoglobulin heavy variable 3-7)
- CSF2RB (colony stimulating factor 2 receptor subunit beta)
- JCHAIN (joining chain of multimeric IgA and IgM)
- IGLC2 (immunoglobulin lambda constant 2)
- IGKC (immunoglobulin kappa constant)
- AGR3 (anterior gradient 3, protein disulphide isomerase family member)
- SELP (selectin P)
- IGHG1 (immunoglobulin heavy constant gamma 1 (G1m marker))
- FCN3 (ficolin 3)
- SLC34A2 (solute carrier family 34 member 2)
- IGKV3-11 (immunoglobulin kappa variable 3-11)
- CD300LF (CD300 molecule like family member f)
- CYP4B1 (cytochrome P450 family 4 subfamily B member 1)
- RNASE6 (ribonuclease A family member 6)
- SFTA3 (surfactant associated 3)
- ECRG4 (ECRG4 augurin precursor)
- CAPN13 (calpain 13)
- TPSAB1 (tryptase alpha/beta 1)
- SFTPA1 (surfactant protein A1)
- C1QB (complement C1q B chain)
- HLA-DRA (major histocompatibility complex, class II, DR alpha)
- C1QA (complement C1q A chain)
- IGHG4 (immunoglobulin heavy constant gamma 4 (G4m marker))
- F13A1 (coagulation factor XIII A chain)
- RNASE1 (ribonuclease A family member 1, pancreatic)
- IGLL5 (immunoglobulin lambda like polypeptide 5)
- ATP13A4 (ATPase 13A4)
- AQP4 (aquaporin 4)
- IGLC1 (immunoglobulin lambda constant 1)
- CXCL9 (C-X-C motif chemokine ligand 9)
- IGHV3-23 (immunoglobulin heavy variable 3-23)
- COX4I2 (cytochrome c oxidase subunit 4I2)
